Ventilator-Induced Lung Injury
Homo sapiens, Rat Genome Database disease ontology annotations

Lung damage that is caused by the adverse effects of PULMONARY VENTILATOR usage. The high frequency and tidal volumes produced by a mechanical ventilator can cause alveolar disruption and PULMONARY EDEMA.

Identifier: DOID:9000945
Synonyms: Ventilator-Induced Lung Injuries
Parent terms: is a Lung Injury
Child terms with annotated genes: bronchopulmonary dysplasia (38); Pneumonia, Ventilator-Associated (1)
Evidence codes: IDA direct assay; ISO sequence orthology

Genes annotated directly (24):
- AKT1 (AKT serine/threonine kinase 1): ISO PMID:19124556
- ATP1A2 (ATPase Na+/K+ transporting subunit alpha 2): ISO PMID:18424620
- AXIN2 (axin 2): ISO PMID:21935365
- ELANE (elastase, neutrophil expressed): ISO PMID:18276796
- ERBB2 (erb-b2 receptor tyrosine kinase 2): ameliorates, ISO PMID:30813222
- FOS (Fos proto-oncogene, AP-1 transcription factor subunit): treatment, ISO PMID:34986829
- GADD45A (growth arrest and DNA damage inducible alpha): ISO PMID:19124556
- HMGB1 (high mobility group box 1): treatment, ISO PMID:24058610
- IL10 (interleukin 10): treatment, ISO PMID:22106021; ISO PMID:23890086
- IL1B (interleukin 1 beta): ISO PMID:20452617; ISO PMID:20574227; ISO PMID:22007788
- IL1R1 (interleukin 1 receptor type 1): ISO PMID:17901159
- IL1RN (interleukin 1 receptor antagonist): ISO PMID:22782699
- IL22 (interleukin 22): IDA PMID:20463292
- MAP3K5 (mitogen-activated protein kinase kinase kinase 5): ISO PMID:24126891
- MMP7 (matrix metallopeptidase 7): ISO PMID:21567117; ISO PMID:21935365
- NFKBIA (NFKB inhibitor alpha): ISO PMID:20199666
- NOS2 (nitric oxide synthase 2): ISO PMID:12562562
- PIK3CG (phosphatidylinositol-4,5-bisphosphate 3-kinase catalytic subunit gamma): ISO PMID:16374167
- PTGS2 (prostaglandin-endoperoxide synthase 2): ISO PMID:21048090
- SCGB1A1 (secretoglobin family 1A member 1): ISO PMID:15608088
- SERPINE1 (serpin family E member 1): ISO PMID:18768578
- TACR1 (tachykinin receptor 1): ISO PMID:20176632
- TLR2 (toll like receptor 2): treatment, ISO PMID:25476077
- TRPA1 (transient receptor potential cation channel subfamily A member 1): treatment, ISO PMID:23846257

Further genes annotated to more specific terms (34):
MUC1, BID, MIF, FLT1, TP53, CAT, CD209, CASP3, SFTPB, POSTN, EDN1, MBL2, H19, CASP9, CCBE1, TNF, GC, TXN, POGZ, VDR, BAX, CHI3L1, CCL7, EPAS1, GSTT1,
HIF1A, MMP9, SFTPA1, GSTP1, CXCL1, DAG1, CASP8, SFTPD, GSTM1
